Organism: Homo sapiens
Source: Gene Ontology annotations
Aspect: cellular component
Evidence codes: IBA biological aspect of ancestor; IPI physical interaction

Genes annotated directly (26):
- MED1: part of, IPI PMID:24882805
- MED10: part of, IPI PMID:24882805
- MED11: part of, IPI PMID:24882805
- MED14: part of, IPI PMID:24882805; IBA
- MED15: part of, IPI PMID:24882805; IBA
- MED16: part of, IPI PMID:24882805
- MED17: part of, IPI PMID:24882805; IBA
- MED18: part of, IPI PMID:24882805; IBA
- MED19: part of, IPI PMID:24882805
- MED20: part of, IPI PMID:24882805; IBA
- MED21: part of, IPI PMID:24882805
- MED22: part of, IPI PMID:24882805
- MED23: part of, IPI PMID:24882805
- MED24: part of, IPI PMID:24882805
- MED25: part of, IPI PMID:24882805
- MED26: part of, IPI PMID:24882805; IBA
- MED27: part of, IPI PMID:24882805
- MED28: part of, IPI PMID:24882805
- MED29: part of, IPI PMID:24882805
- MED30: part of, IPI PMID:24882805
- MED31: part of, IPI PMID:24882805; IBA
- MED4: part of, IPI PMID:24882805; IBA
- MED6: part of, IPI PMID:24882805; IBA
- MED7: part of, IPI PMID:24882805
- MED8: part of, IPI PMID:24882805; IBA
- MED9: part of, IPI PMID:24882805; IBA

GO term: core mediator complex
A protein complex that interacts with the carboxy-terminal domain of the largest subunit of RNA polymerase II and plays an active role in transducing the signal from a transcription factor to the transcriptional machinery. The core mediator complex has a stimulatory effect on basal transcription, and contains most of the same subdomains as the larger form of mediator complex -- a head domain comprising proteins known in Saccharomyces as Srb2, -4, and -5, Med6, -8, and -11, and Rox3 proteins; a middle domain comprising Med1, -4, and -7, Nut1 and -2, Cse2, Rgr1, Soh1, and Srb7 proteins; and a tail consisting of Gal11p, Med2p, Pgd1p, and Sin4p -- but lacks the regulatory subcomplex comprising Ssn2, -3, and -8, and Srb8 proteins. Metazoan core mediator complexes have similar modular structures and include homologs of yeast Srb and Med proteins.
Identifier: GO:0070847
Synonyms: C mediator complex; S mediator complex
Parent terms: is a RNA polymerase II transcription regulator complex
